chondroblast differentiation (GO:0060591)
Mus musculus, miEAA, GO Annotations indirect mature

microRNAs (7):
mmu-miR-466i-5p, mmu-miR-653-5p, mmu-miR-466l-5p, mmu-miR-466k, mmu-miR-16-5p, mmu-miR-15a-5p, mmu-miR-466d-5p
